Organism: Mus musculus
Source: miEAA, miRTarBase mature

microRNAs (5):
- mmu-miR-17-5p
- mmu-miR-181a-5p
- mmu-miR-541-5p
- mmu-miR-26a-5p
- mmu-miR-223-3p

microRNA set: Amot
